SPRY1 (Homo sapiens): relations recorded in curated interaction databases

SPRY1 interacts with ADAM12 (IntAct/BioGRID) [PMID 32296183]; ADAMTSL4 (IntAct/BioGRID) [PMID 32296183]; AMFR (BioGRID) [PMID 34407391]; ANKRD11 (IntAct/BioGRID) [PMID 32296183]; ATXN7 (IntAct/BioGRID) [PMID 21078624]; BAG3 (BioGRID) [PMID 23824909]; CACNA1A (IntAct/BioGRID) [PMID 21078624]; CBL (IntAct/BioGRID) [PMID 15004239, 16893902, 19915061]; CBLB (BioGRID) [PMID 19915061]; CCDC57 (IntAct/BioGRID) [PMID 32296183]; CDR2L (IntAct/BioGRID) [PMID 32296183]; CHRD (IntAct/BioGRID) [PMID 32296183]; CREB5 (IntAct/BioGRID) [PMID 25416956, 32296183]; CYSRT1 (IntAct/BioGRID) [PMID 32296183]; DTNB (HPRD) [PMID 16189514]; DVL2 (BioGRID) [PMID 34299191]; ELAVL1 (BioGRID) [PMID 19322201]; FARS2 (IntAct/BioGRID) [PMID 32296183]; FBLN1 (IntAct/BioGRID) [PMID 32296183]; FHL5 (IntAct/BioGRID) [PMID 32296183]; FXR1 (IntAct/BioGRID) [PMID 21653829]; FXR2 (IntAct/BioGRID) [PMID 21653829]; GEMIN4 (IntAct/BioGRID/HPRD) [PMID 12869526, 21988832, 32296183]; GNE (IntAct/BioGRID) [PMID 32296183]; GRB2 (IntAct/BioGRID/HPRD) [PMID 12402043, 16893902].
SPRY1 interacts with GUCD1 (IntAct/BioGRID) [PMID 32296183]; HEXIM2 (IntAct/BioGRID) [PMID 25416956]; HOXA1 (IntAct/BioGRID) [PMID 21516116, 25416956, 32296183]; HRG (BioGRID) [PMID 21988832]; HSF2BP (IntAct/BioGRID) [PMID 32296183]; INCA1 (IntAct/BioGRID) [PMID 32296183]; KPNA2 (BioGRID) [PMID 21988832]; KPRP (IntAct/BioGRID) [PMID 32296183]; KRT31 (IntAct/BioGRID) [PMID 32296183]; KRTAP1-1 (IntAct/BioGRID) [PMID 32296183]; KRTAP1-3 (IntAct/BioGRID) [PMID 32296183]; KRTAP10-1 (IntAct/BioGRID) [PMID 25416956, 31515488, 32296183]; KRTAP10-11 (IntAct/BioGRID) [PMID 32296183]; KRTAP10-3 (BioGRID) [PMID 25416956]; KRTAP10-5 (IntAct/BioGRID) [PMID 25416956]; KRTAP10-7 (IntAct/BioGRID) [PMID 25416956, 32296183]; KRTAP10-8 (IntAct/BioGRID) [PMID 25416956, 32296183]; KRTAP10-9 (IntAct/BioGRID) [PMID 25416956, 32296183]; KRTAP11-1 (IntAct/BioGRID) [PMID 32296183]; KRTAP12-2 (IntAct/BioGRID) [PMID 32296183]; KRTAP12-3 (IntAct/BioGRID) [PMID 32296183]; KRTAP3-2 (IntAct/BioGRID) [PMID 32296183]; KRTAP4-12 (IntAct/BioGRID) [PMID 32296183]; KRTAP4-2 (IntAct/BioGRID) [PMID 25416956]; KRTAP5-9 (IntAct/BioGRID) [PMID 32296183].
SPRY1 interacts with KRTAP9-2 (IntAct/BioGRID) [PMID 32296183]; KRTAP9-3 (IntAct/BioGRID) [PMID 32296183]; LAMP2 (BioGRID) [PMID 34079125]; LAMTOR1 (BioGRID) [PMID 34079125]; LAT (BioGRID) [PMID 19915061]; LCE1A (IntAct/BioGRID) [PMID 32296183]; LCE1B (IntAct/BioGRID) [PMID 25416956]; LCE1C (IntAct/BioGRID) [PMID 32296183]; LCE1D (IntAct/BioGRID) [PMID 32296183]; LCE1F (IntAct/BioGRID) [PMID 32296183]; LCE2A (IntAct/BioGRID) [PMID 32296183]; LCE2C (IntAct/BioGRID) [PMID 32296183]; LCE2D (IntAct/BioGRID) [PMID 25416956, 31515488, 32296183]; LCE3A (IntAct/BioGRID) [PMID 32296183]; LCE3C (IntAct/BioGRID) [PMID 32296183]; LCE3D (IntAct/BioGRID) [PMID 32296183]; LCE4A (IntAct/BioGRID) [PMID 32296183]; LCE5A (IntAct/BioGRID) [PMID 32296183]; MAP4K1 (BioGRID) [PMID 19915061]; MB21D2 (IntAct/BioGRID) [PMID 32296183]; MDFI (IntAct/BioGRID) [PMID 25416956, 32296183]; MEOX2 (IntAct/BioGRID) [PMID 25416956, 31515488, 32296183]; NBPF19 (BioGRID) [PMID 32296183]; NEDD4 (BioGRID) [PMID 19864419]; NOTCH2NLA (IntAct/BioGRID) [PMID 25416956, 31515488, 32296183].
SPRY1 interacts with NOTCH2NLC (IntAct) [PMID 32296183]; NTM (IntAct/BioGRID) [PMID 32296183]; OTX1 (IntAct/BioGRID) [PMID 25416956, 31515488]; PCSK5 (IntAct/BioGRID) [PMID 32296183]; PLCG1 (BioGRID) [PMID 19915061]; POLR1C (IntAct/BioGRID) [PMID 32296183]; PRKAA2 (IntAct/BioGRID) [PMID 32296183]; PRKAB2 (IntAct/BioGRID) [PMID 32296183]; PTPN11 (IntAct) [PMID 24935154]; R3HDM2 (IntAct/BioGRID) [PMID 25416956]; RAB5C (BioGRID) [PMID 34079125]; RASA1 (BioGRID) [PMID 34407391]; REL (IntAct/BioGRID) [PMID 32296183]; SH3KBP1 (BioGRID) [PMID 15962011]; SMCP (IntAct/BioGRID) [PMID 32296183]; SOCS4 (BioGRID) [PMID 21988832]; SPRY2 (IntAct/BioGRID) [PMID 15004239, 25416956]; STAT3 (BioGRID) [PMID 21988832]; TESK1 (BioGRID) [PMID 17974561]; TFAP2D (IntAct/BioGRID) [PMID 32296183]; TGM7 (IntAct/BioGRID) [PMID 32296183]; TGOLN2 (IntAct/BioGRID) [PMID 29568061]; UBASH3A (IntAct/BioGRID) [PMID 32296183]; VIRMA (BioGRID) [PMID 29507755]; VWC2 (IntAct/BioGRID) [PMID 32296183].
SPRY1 interacts with YY1 (BioGRID) [PMID 21988832]; ZNF23 (IntAct/BioGRID) [PMID 32296183]; ZNF330 (IntAct/BioGRID) [PMID 32296183]; ZNF417 (IntAct/BioGRID) [PMID 32296183]; ZNF441 (IntAct/BioGRID) [PMID 32296183]; ZNF837 (IntAct/BioGRID) [PMID 32296183].